cyproterone
Homo sapiens, Harmonizome dataset GeneRIF Biological Term Annotations

Set type: biological term
Association: gene-biological term associations from literature-supported statements describing functions of genes
Measurement: association by literature curation

Genes (7):
PROS1, TFPI, CRP, NCOR2, VCAM1, IL6, AR
